Organism: Bos taurus
Source: Gene Ontology annotations
Aspect: biological process
Evidence codes: IEA electronic annotation

Genes annotated directly (3):
- ZNF335 (zinc finger protein 335): involved in, IEA
- IL12B (interleukin 12B): involved in, IEA
- FGF10 (fibroblast growth factor 10): involved in, IEA

Further genes annotated to more specific terms (62):
- BMI1 (BMI1 proto-oncogene, polycomb ring finger)
- IGFBP2 (insulin like growth factor binding protein 2)
- IL21 (interleukin 21)
- MEF2C (myocyte enhancer factor 2C)
- ANXA1 (annexin A1)
- TNFSF9 (TNF superfamily member 9)
- IL6ST (interleukin 6 cytokine family signal transducer)
- IL23A (interleukin 23 subunit alpha)
- IL12RB1 (interleukin 12 receptor subunit beta 1)
- CD40LG (CD40 ligand)
- TRAF6 (TNF receptor associated factor 6)
- TFRC (transferrin receptor)
- CCDC88B (coiled-coil domain containing 88B)
- CD74 (CD74 molecule)
- SHH (sonic hedgehog signaling molecule)
- RASAL3 (RAS protein activator like 3)
- ICOSLG (inducible T cell costimulator ligand)
- BCL6 (BCL6 transcription repressor)
- GPR183 (G protein-coupled receptor 183)
- CD276 (CD276 molecule)
- IL1A (interleukin 1 alpha)
- IGF2 (insulin like growth factor 2)
- VAV3 (vav guanine nucleotide exchange factor 3)
- STAT5B (signal transducer and activator of transcription 5B)
- CD28 (CD28 molecule)
- IL6 (interleukin 6)
- IL12A (interleukin 12A)
- IRS2 (insulin receptor substrate 2)
- STAT5A (signal transducer and activator of transcription 5A)
- TYK2 (tyrosine kinase 2)
- JAK2 (Janus kinase 2)
- ZP3 (zona pellucida glycoprotein 3)
- AIF1 (allograft inflammatory factor 1)
- NCKAP1L (NCK associated protein 1 like)
- PPP3CA (protein phosphatase 3 catalytic subunit alpha)
- SASH3 (SAM and SH3 domain containing 3)
- AGER (advanced glycosylation end-product specific receptor)
- HHLA2 (HHLA2 member of B7 family)
- PTPN22 (protein tyrosine phosphatase non-receptor type 22)
- CD6 (CD6 molecule)
- IL1B (interleukin 1 beta)
- IL2RA (interleukin 2 receptor subunit alpha)
- LEP (leptin)
- PYCARD (PYD and CARD domain containing)
- EPHB2 (EPH receptor B2)
- FCRL3 (Fc receptor like 3)
- IFNG (interferon gamma)
- CD3E (CD3 epsilon subunit of T-cell receptor complex)
- PTPRC (protein tyrosine phosphatase receptor type C)
- CD81 (CD81 molecule)
- IL15 (interleukin 15)
- CD320 (CD320 molecule)
- BOLA-DMB (major histocompatibility complex, class II, DM beta)
- TNFSF4 (TNF superfamily member 4)
- IGF1 (insulin like growth factor 1)
- TLR9 (toll like receptor 9)
- FADD (Fas associated via death domain)
- TMIGD2 (transmembrane and immunoglobulin domain containing 2)
- TNFRSF13C (TNF receptor superfamily member 13C)
- CCL5 (C-C motif chemokine ligand 5)
- IL7 (interleukin 7)
- IL4 (interleukin 4)

GO term: positive regulation of lymphocyte proliferation
Any process that activates or increases the rate or extent of lymphocyte proliferation.
Identifier: GO:0050671
Synonyms: up regulation of lymphocyte proliferation; up-regulation of lymphocyte proliferation; upregulation of lymphocyte proliferation
Parent terms: is a positive regulation of mononuclear cell proliferation; is a regulation of lymphocyte proliferation; is a positive regulation of lymphocyte activation
Regulates: positively regulates lymphocyte proliferation
Child terms with annotated genes: positive regulation of B cell proliferation (19); positive regulation of natural killer cell proliferation (2); positive regulation of T cell proliferation (50)
